# nephronophthisis 9

Organism: Danio rerio
Source: Alliance of Genome Resources disease annotations
Evidence codes: IEA electronic annotation

A nephronophthisis that has material basis in homozygous mutation in the NEK8 gene on chromosome 17q11.

Associated genes (1):
- nek8 (NIMA-related kinase 8): implicated via orthology, IEA based on NEK8 (Hsa), Nek8 (Rno)

Identifier: DOID:0111120
Synonyms: NPHP9
Parent terms: is a nephronophthisis
